GO term: photoreceptor inner segment
Species: Xenopus laevis
Database: Gene Ontology annotations
Description: The inner segment of a vertebrate photoreceptor containing mitochondria, ribosomes and membranes where opsin molecules are assembled and passed to be part of the outer segment discs.
Identifier: GO:0001917
Parent terms: is a cellular anatomical structure
Child terms with annotated genes: photoreceptor inner segment membrane (1)
Aspect: cellular component
Evidence codes: IEA electronic annotation; ISS sequence or structural similarity

Genes annotated directly (1):
- asrgl1.L (asparaginase like 1 L homeolog): located in, ISS

Genes annotated directly: located in, IEA (9):
- epb41l5.L (erythrocyte membrane protein band 4.1 like 5 L homeolog)
- guk1.L (guanylate kinase 1 L homeolog)
- cib2.L (calcium and integrin binding family member 2 L homeolog)
- magi2.S (membrane associated guanylate kinase, WW and PDZ domain containing 2 S homeolog)
- epb41l5.S (erythrocyte membrane protein band 4.1 like 5 S homeolog)
- cfap418.L (cilia and flagella associated protein 418 L homeolog)
- cib2.S (calcium and integrin binding family member 2 S homeolog)
- usp45.L (ubiquitin specific peptidase 45 L homeolog)
- pdc.L (phosducin L homeolog)

Further genes annotated to more specific terms (1):
atp1a3.L
